Organism: Danio rerio
Source: Gene Ontology annotations
Aspect: biological process
Evidence codes: IEA electronic annotation; IGI genetic interaction; IMP mutant phenotype

Genes annotated directly (23):
- csf1ra (colony stimulating factor 1 receptor, a): acts upstream of or within, IMP PMID:24173565 | involved in, IEA
- ece2b (endothelin converting enzyme 2b): acts upstream of or within, IMP PMID:28181494
- edn3b (endothelin 3b): acts upstream of or within, IMP PMID:28181494
- erbb3b (erb-b2 receptor tyrosine kinase 3b): acts upstream of or within, IMP PMID:23364329
- foxd3 (forkhead box D3): acts upstream of or within, IGI with ZFIN:ZDB-GENO-071220-28, ZFIN:ZDB-MRPHLNO-060522-7 PMID:18068699; IGI with ZFIN:ZDB-GENO-080804-2 PMID:18068699
- gfpt1 (glutamine--fructose-6-phosphate transaminase 1): acts upstream of or within, IMP PMID:17542649
- hdac1 (histone deacetylase 1): acts upstream of or within, IMP PMID:18068699
- kcnj13 (potassium inwardly rectifying channel subfamily J member 13): acts upstream of or within, IMP PMID:24173565
- kita (KIT proto-oncogene, receptor tyrosine kinase a): acts upstream of or within, IGI with ZFIN:ZDB-GENO-100324-4, ZFIN:ZDB-MRPHLNO-050201-1 PMID:15300437; IGI with ZFIN:ZDB-GENO-020715-3, ZFIN:ZDB-MRPHLNO-070424-7 PMID:17257055; IMP PMID:17287252; IMP PMID:9007256 | involved in, IEA
- leo1 (LEO1 component of Paf1/RNA polymerase II complex): acts upstream of or within, IMP PMID:20178782
- ltk (leukocyte receptor tyrosine kinase): acts upstream of or within, IMP PMID:24173565
- mib1 (MIB E3 ubiquitin protein ligase 1): acts upstream of or within, IMP PMID:17331493; IMP PMID:9007241
- oca2 (oculocutaneous albinism II): acts upstream of or within, IMP PMID:24330346
- pmela (premelanosome protein a): acts upstream of or within, IMP PMID:30061422
- psen1 (presenilin 1): acts upstream of or within, IMP PMID:19563801 | involved in, IEA
- psen2 (presenilin 2): acts upstream of or within, IMP PMID:19563801 | involved in, IEA
- rnf41 (ring finger protein 41): acts upstream of or within, IMP PMID:21596016
- sf3b1 (splicing factor 3b, subunit 1): acts upstream of or within, IGI with sox10, ZFIN:ZDB-GENO-121004-5 PMID:22562198; IGI with tfap2a, ZFIN:ZDB-GENO-121004-5 PMID:22562198; IMP PMID:22562198
- tfap2a (transcription factor AP-2 alpha): acts upstream of or within, IMP PMID:14697367; IMP PMID:14699580; IMP PMID:14985255; IGI with ZFIN:ZDB-GENO-980202-957, ZFIN:ZDB-MRPHLNO-101013-1 PMID:20862309; 5 more | acts upstream of or within positive effect, IGI with mitfa PMID:28249010; IMP PMID:28249010
- tfap2e (transcription factor AP-2 epsilon): acts upstream of or within, IGI with ZFIN:ZDB-GENO-980202-957, ZFIN:ZDB-MRPHLNO-101013-1 PMID:20862309; IGI with ZFIN:ZDB-GENO-980202-957, ZFIN:ZDB-MRPHLNO-101013-2 PMID:20862309; IGI with ZFIN:ZDB-GENO-980202-957, ZFIN:ZDB-MRPHLNO-101013-3 PMID:20862309
- tyr (tyrosinase): acts upstream of or within, IMP PMID:30061422
- tyrp1a (tyrosinase-related protein 1a): acts upstream of or within, IGI with ZFIN:ZDB-MRPHLNO-091217-5, ZFIN:ZDB-MRPHLNO-091218-5 PMID:27141993
- uvrag (UV radiation resistance associated gene): acts upstream of or within, IMP PMID:30061422

Further genes annotated to more specific terms (1):
- dennd5a (DENN domain containing 5A)

GO term: melanocyte differentiation
The process in which a relatively unspecialized cell acquires specialized features of a melanocyte.
Identifier: GO:0030318
Synonyms: melanocyte cell differentiation; melanophore differentiation
Parent terms: is a pigment cell differentiation
Child terms with annotated genes: early stripe melanocyte differentiation (1)
